Organism: Rattus norvegicus
Source: Gene Ontology annotations
Aspect: biological process
Evidence codes: IBA biological aspect of ancestor; IDA direct assay; IEA electronic annotation; IMP mutant phenotype; ISO sequence orthology; ISS sequence or structural similarity

Genes annotated directly (19):
- Akt1 (AKT serine/threonine kinase 1): acts upstream of or within, ISO | involved in, IDA (part of insulin receptor signaling pathway) PMID:10454575; IDA (occurs in myotube; part of insulin receptor signaling pathway) PMID:8524413; ISO
- Akt2 (AKT serine/threonine kinase 2): involved in, IMP PMID:16469952
- C1qbp (complement C1q binding protein): involved in, ISS; IEA; ISO
- Gab2 (GRB2-associated binding protein 2): involved in, ISS; ISO
- Irs1 (insulin receptor substrate 1): involved in, IBA; ISO
- Kbtbd2 (kelch repeat and BTB domain containing 2): acts upstream of or within positive effect, ISO
- Lif (LIF, interleukin 6 family cytokine): acts upstream of, ISO
- Myo16 (myosin XVI): involved in, IBA; IEA; ISO
- Nf1 (neurofibromin 1): acts upstream of or within, ISO | involved in, ISS
- Nyap1 (neuronal tyrosine-phosphorylated phosphoinositide-3-kinase adaptor 1): involved in, IEA; IBA; ISO
- Pik3c2b (phosphatidylinositol-4-phosphate 3-kinase, catalytic subunit type 2 beta): acts upstream of or within, ISO | involved in, IBA
- Pik3c3 (phosphatidylinositol 3-kinase, catalytic subunit type 3): involved in, IMP PMID:12244116
- Pik3ca (phosphatidylinositol-4,5-bisphosphate 3-kinase, catalytic subunit alpha): acts upstream of or within, ISO | involved in, IEA; IBA; ISO
- Pik3cb (phosphatidylinositol-4,5-bisphosphate 3-kinase, catalytic subunit beta): involved in, IEA; IBA; ISO
- Pik3cd (phosphatidylinositol-4,5-bisphosphate 3-kinase, catalytic subunit delta): involved in, IEA; IBA; ISO
- Pik3cg (phosphatidylinositol-4,5-bisphosphate 3-kinase, catalytic subunit gamma): acts upstream of or within, ISO | involved in, ISO
- Pik3r2 (phosphoinositide-3-kinase regulatory subunit 2): involved in, ISS; ISO
- Rgcc (regulator of cell cycle): involved in, IBA; ISO
- Zfp36l1 (zinc finger protein 36, C3H type-like 1): involved in, ISS; ISO

Genes annotated directly: involved in, ISO (16):
Egfr, Erbb2, Mtor, Pik3r1, Xbp1, Fcgr3a, Erbb3, Srpk2, Pdk1, Gsk3b, Pik3r3, Pik3r5, Adam17, Lrp2, Pdpk1, Gata3

Genes annotated directly: involved in, IEA; ISO (9):
- Atg14 (autophagy related 14)
- Cd160 (CD160 molecule)
- Edn1 (endothelin 1)
- Nyap2 (neuronal tyrosine-phosphorylated phosphoinositide-3-kinase adaptor 2)
- Pear1 (platelet endothelial aggregation receptor 1)
- Pik3r4 (phosphoinositide-3-kinase, regulatory subunit 4)
- Plekha1 (pleckstrin homology domain containing A1)
- Reg1a (regenerating family member 1 alpha)
- Stat3 (signal transducer and activator of transcription 3)

Genes annotated directly: acts upstream of or within, ISO (22):
Abcc2, Atp1a3, Blvra, C2h1orf54, Cd2ap, Cd40, Col6a1, Col6a2, Col6a3, Drc2, Errfi1, Eva1a, Fam3c, Fkrp, Hsf1, Ift80, Ilk, Inpp5f, Inppl1, Prex2, Ulk4, Wdr72

Genes annotated directly: involved in, IBA (5):
Irs2, Irs3, Pik3c2a, Pik3c2g, Rgccl1

GO term: phosphatidylinositol 3-kinase/protein kinase B signal transduction
An intracellular signaling cassette that starts with phosphatidylinositol 3-kinase (PI3K) activation, production of phosphatidylinositol 3-phosphate (PI3P), activation of PDK1, which recruits and ending with the activation of protein kinase B (PKB, also known as Akt). PI3K is activated by cell surface receptors. Note that PTEN is an inhibitor of the pathway.
Identifier: GO:0043491
Synonyms: phosphatidylinositol 3-kinase signaling/protein kinase B signal transduction; PI3K-PKB/Akt pathway; PI3K/Akt signal transduction; PI3K/PKB signal transduction
Parent terms: is a intracellular signaling cassette
